Gene list: positive regulation of skeletal muscle fiber differentiation (GO:1902811)
Species: Danio rerio
Database: FishEnrichr library GO Biological Process GeneRIF Predicted zscore
Set type: genes predicted for the term from their co-expression with genes already linked to it

Genes (103):
ajuba, alcamb, apela, aplnra, arf1, cad, ccnd1, cdc25b, cdk1, cdk2, cers2b, chd7, crabp2b, ctbp1, cyp26a1, cyp2aa9, ddx39ab, dkc1, dld, dvl2, e2f7, eftud2, elavl1a, ephb4b, esco2,
etv4, ewsr1a, ezh2, fbl, frem1b, fzd7a, gbx2, gli1, gli2a, gli2b, gpc4, greb1, gspt1l, hcfc1a, hdac1, hells, her8a, hes1, hey1, hmcn2, hoxb1a, hoxd4a, id1, igf2bp1, kri1,
lama1, lamb1a, lbr, meis3, mych, ncaph, neurog1, nog1, nolc1, nop10, nucleolin, paics, panx1a, pbx4, pcdh18b, pcna, pes1, polr1c, prickle1b, prim1, prpf8, prps1a, ptgs2a, rac1a, rad21a,
rarab, ror2, ruvbl2, ryk, sae1, sec31a, selenoh, selenon, slc43a1a, smarca4a, smarcc1a, smo, snai1a, snu13b, sox11a, sox19a, ssrp1a, tcf3a, tp53, ttk, ube2ib, utp25, vangl2, wdr18, wdr36,
wnt5b, yap1, ybx1
